T Cell Ovary Human
Homo sapiens, Enrichr library CellMarker 2024

Set type: marker genes of a cell type
Resource: http://bio-bigdata.hrbmu.edu.cn/CellMarker/

Genes (15):
CCL5, CD28, CD3D, CD3E, CD3G, CD4, CD8A, CTLA4, FOXP3, GZMA, IL2RA, IL32, IL7R, NCOR2, NKG7
